toxocariasis
Rattus norvegicus, Rat Genome Database disease ontology annotations

A parasitic helminthiasis infectious disease that involves zoonotic infection of humans by the larvae of Toxocara canis or Toxocara cati. The larvae invade multiple tissues like liver, heart, lungs, brain, muscle and eyes causing various symptoms including fever, anorexia, weight loss, cough, wheezing, rashes, hepatosplenomegaly, hypereosinophilia and ophthalmologic lesions.

Identifier: DOID:9790
Synonyms: infection by toxascaris; toxocara infection; toxocariases; visceral larva migrans; visceral larva migrans syndrome
Parent terms: is a heart disease; is a liver disease; is a eye disease; is a muscle tissue disease; is a lung disease; is a Ascaridida Infections; is a Larva Migrans; is a Animal Helminthiasis; is a brain disease
Child terms with annotated genes: Toxocara Canis Infection (Canine Roundworms) (1)
Evidence codes: ISO sequence orthology

Genes annotated directly (2):
- Il4 (interleukin 4): treatment, ISO PMID:26732352
- Olig2 (oligodendrocyte transcription factor 2): ISO PMID:25773181

Further genes annotated to more specific terms (1):
- Ccl11 (C-C motif chemokine ligand 11)
